Disease: mastocytosis
Species: Homo sapiens
Database: Rat Genome Database disease ontology annotations
Description: A heterogenous group of disorders characterized by the abnormal increase of MAST CELLS in only the skin (MASTOCYTOSIS, CUTANEOUS), in extracutaneous tissues involving multiple organs (MASTOCYTOSIS, SYSTEMIC), or in solid tumors (MASTOCYTOMA).
Identifier: DOID:350
Synonyms: Mast Cell Disease; Mast-Cell Diseases; mast cell hyperplasia; Mastocytoses
Parent terms: is a skin disease; is a Connective Tissue Neoplasms; is a leukocyte disease
Child terms with annotated genes: systemic mastocytosis (3); cutaneous mastocytosis (2)
Evidence codes: EXP inferred from experiment; IAGP association of genotype and phenotype; IEP expression pattern; ISO sequence orthology; ISS sequence or structural similarity

Genes annotated directly (6):
- FOXF1 (forkhead box F1): EXP from CTD PMID:18421012
- IL2RB (interleukin 2 receptor subunit beta): ISO PMID:21301182
- IL4R (interleukin 4 receptor): ISO PMID:23149659
- IL13 (interleukin 13): IAGP PMID:19178408
- KIT (KIT proto-oncogene, receptor tyrosine kinase): EXP from CTD; IAGP from ClinVar; IAGP from OMIM; 10 more
- IL5RA (interleukin 5 receptor subunit alpha): IEP PMID:21762978

Further genes annotated to more specific terms (3):
HMOX1, ASXL1, KITLG
